Organism: Sus scrofa
Source: Gene Ontology annotations
Aspect: molecular function
Evidence codes: IEA electronic annotation

Genes annotated directly (1):
- VKORC1 (vitamin K epoxide reductase complex subunit 1): enables, IEA

GO term: vitamin-K-epoxide reductase (warfarin-insensitive) activity
Catalysis of the reaction: 3-hydroxy-2-methyl-3-phytyl-2,3-dihydronaphthoquinone + oxidized dithiothreitol + H2O = 2,3-epoxy-2,3-dihydro-2-methyl-3-phytyl-1,4-naphthoquinone + 1,4-dithiothreitol.
Identifier: GO:0047058
Parent terms: is a oxidoreductase activity, acting on CH or CH2 groups, disulfide as acceptor
